Organism: Rattus norvegicus
Source: miEAA, miRWalk GO mature

microRNAs (4):
rno-miR-1-3p, rno-miR-132-3p, rno-miR-21-5p, rno-miR-494-3p

microRNA set: GO0033198 response to atp
